Organism: Homo sapiens
Source: PTMsigDB
Category: kinase substrate sites curated by PhosphoSitePlus

Substrates and sites (1):
- MAPT (microtubule associated protein tau): S199; S202; S198; T427; Y197; S422; S416

Kinase: TTBK1 (tau tubulin kinase 1)
